Gene class: Single cell expression cluster 61: Schwann cells & Melanocytes - Mixed function
Species: Homo sapiens
Database: Human Protein Atlas

Genes (52):
SCN7A, OR7C1, SLC35B2, OSTM1, LCE2A, CEP72, TYR, ITGB4, L1CAM, CLCN7, CYB561A3, MLANA, INSC, MITF, MFSD12, PAX3, PMP2, PLOD3, SMIM29, C1orf198, PMEL, COL28A1, CHST3, TYRP1, CDH19,
CRYAB, SLC24A5, PRKD3, FOXD3, ACCSL, CHCHD6, CLEC12B, SOX2, GPR143, CADM4, MPZ, GIMD1, SLC45A2, HSPA12A, IL34, CYTH3, KCNMB4, SOX10, GSTT2, ALX1, PMP22, RHBDF1, DCT, FIGN, DSTYK,
TMOD2, CHADL
